abnormal DNA repair
Mus musculus, Mouse Genome Informatics, Mammalian Phenotype annotations of single-gene genotypes

any anomaly in the process of restoring DNA after damage or replication error

Identifier: MP:0008058
Parent terms: is a abnormal metabolism; is a abnormal intracellular organelle physiology
Child terms with annotated genes: abnormal base-excision repair (8); abnormal mismatch repair (5); abnormal single-strand DNA break repair (3); abnormal double-strand DNA break repair (71)

Genes whose perturbation gives this phenotype (57):
- Rif1 (replication timing regulatory factor 1): Rif1<Gt(XT0278)Wtsi>/Rif1<Gt(XT0278)Wtsi> PMID:23333305
- Brca2 (breast cancer 2, early onset): Brca2<tm1Kamc>/Brca2<tm1Kamc> PMID:16859999
- Hdac8 (histone deacetylase 8): Hdac8<tm1.2Eno>/Y PMID:32800293
- Slx4 (SLX4 structure-specific endonuclease subunit): Slx4<tm1.2Jrou>/Slx4<tm1.2Jrou> PMID:24076219
- Sirt1 (sirtuin 1): Sirt1<tm1.1Cxd>/Sirt1<tm1.1Cxd> PMID:18835033
- Nipbl (NIPBL cohesin loading factor): Nipbl<Gt(RRS564)Byg>/Nipbl<+> PMID:32800293
- Pnp (purine-nucleoside phosphorylase): Pnp<tm1Cmr>/Pnp<tm1Cmr> PMID:10859343
- Xrcc4 (X-ray repair complementing 4): Xrcc4<tm1Fwa>/Xrcc4<tm1Fwa> PMID:17360556
- Parp2 (poly (ADP-ribose) polymerase family, member 2): Parp2<tm1Jmdm>/Parp2<tm1Jmdm> PMID:12727891
- Nhej1 (non-homologous end joining factor 1): Nhej1<tm1Fwa>/Nhej1<tm1Fwa> PMID:17360556
- Tsnax (translin-associated factor X): Tsnax<Gt(S21-6D1)Sor>/Tsnax<Gt(S21-6D1)Sor> PMID:26096928
- Ctc1 (CTS telomere maintenance complex component 1): Ctc1<tm1.1Schg>/Ctc1<tm1.1Schg> PMID:22531781
- Hnrnpa3 (heterogeneous nuclear ribonucleoprotein A3): Hnrnpa3<em1Ionsz>/Hnrnpa3<em1Ionsz> PMID:32321712
- Lig4 (ligase IV, DNA, ATP-dependent): Lig4<tiny>/Lig4<tiny> PMID:17554302
- Cul4a (cullin 4A): Cul4a<tm1.2Pz>/Cul4a<tm1.2Pz> PMID:19481525
- Polk (polymerase (DNA directed), kappa): Polk<tm1.1Rsky>/Polk<tm1.1Rsky> PMID:16731053
- Atad5 (ATPase family, AAA domain containing 5): Atad5<Gt(RRF055)Byg>/Atad5<+> PMID:21901109
- Fancf (Fanconi anemia, complementation group F): Fancf<tm1Nki>/Fancf<tm1Nki> PMID:21915857
- Ercc8 (excision repaiross-complementing rodent repair deficiency, complementation group 8): Ercc8<tm1Jhjh>/Ercc8<tm1Jhjh> PMID:12509261
- Aplf (aprataxin and PNKP like factor): Aplf<Gt(RRF189)Byg>/Aplf<Gt(RRF189)Byg> PMID:21211721
- Vcpip1 (valosin containing protein (p97)/p47 complex interacting protein 1): Vcpip1<em1Zlou>/Vcpip1<em1Zlou> PMID:32649882
- Slx1b (structure-specific endonuclease subunit SLX1B): Slx1b<tm1.1Jrou>/Slx1b<tm1.1Jrou> PMID:24076219
- Fen1 (flap structure specific endonuclease 1): Fen1<tm1Klng>/Fen1<tm1Klng> PMID:12861020
- Cops5 (COP9 signalosome subunit 5): Cops5<tm1Fxc>/Cops5<tm1Fxc> PMID:20802511
- Neil3 (nei like 3 (E. coli)): Neil3<tm1Bjor>/Neil3<tm1Bjor> PMID:22065741
- Hsf2bp (heat shock transcription factor 2 binding protein): Hsf2bp<em2Amp>/Hsf2bp<em2Amp> PMID:32845237; Hsf2bp<em1Amp>/Hsf2bp<em1Amp> PMID:32845237
- Terc (telomerase RNA component): Terc<tm1Rdp>/Terc<tm1Rdp> PMID:17785530
- Cdc14b (CDC14 cell division cycle 14B): Cdc14b<tm1.2Pzg>/Cdc14b<tm1.2Pzg> PMID:21262768
- Trip13 (thyroid hormone receptor interactor 13): Trip13<Gt(RRB047)Byg>/Trip13<Gt(RRB047)Byg> PMID:17696610
- Ercc1 (excision repair cross-complementing rodent repair deficiency, complementation group 1): Ercc1<tm1Jhjh>/Ercc1<tm1Jhjh> PMID:17183314
- Trp53bp1 (transformation related protein 53 binding protein 1): Trp53bp1<tm1Jc>/Trp53bp1<tm1Jc> PMID:23333305
- Prkdc (protein kinase, DNA activated, catalytic polypeptide): Prkdc<tm1.1Bpcc>/Prkdc<tm1.1Bpcc> PMID:21482716
- Paxip1 (PAX interacting (with transcription-activation domain) protein 1): Paxip1<tm1Gdr>/Paxip1<tm1Gdr> PMID:12588986
- Pms2 (PMS1 homolog2, mismatch repair system component): Pms2<tm1.1Wed>/Pms2<tm1.1Wed> PMID:20624957; Pms2<tm1Lisk>/Pms2<tm1Lisk> PMID:20624957
- Irf1 (interferon regulatory factor 1): Irf1<tm1Mak>/Irf1<tm1Mak> PMID:9472983
- Ogg1 (8-oxoguanine DNA-glycosylase 1): Ogg1<tm1Tno>/Ogg1<tm1Tno> PMID:10725358
- Babam2 (BRISC and BRCA1 A complex member 2): Babam2<tm1b(EUCOMM)Wtsi>/Babam2<tm1b(EUCOMM)Wtsi> PMID:27001068
- Vcp (valosin containing protein): Vcp<tm1.1Hiok>/Vcp<+> PMID:34130995
- Clspn (claspin): Clspn<tm1(KOMP)Vlcg>/Clspn<+> PMID:36240068
- Atm (ataxia telangiectasia mutated): Atm<tm1.1Mmpl>/Atm<tm1.1Mmpl> PMID:26310626
- Mus81 (MUS81 structure-specific endonuclease subunit): Mus81<tm1Chmg>/Mus81<tm1Chmg> PMID:24076219
- Mcc (mutated in colorectal cancers): Mcc<tm1.2Maija>/Mcc<tm1.2Maija> PMID:30831321
- Pnkp (polynucleotide kinase 3'- phosphatase): Pnkp<tm1Pmc>/Pnkp<tm1Pmc> PMID:26290337
- Uimc1 (ubiquitin interaction motif containing 1): Uimc1<Gt(RRN158)Byg>/Uimc1<Gt(RRN158)Byg> PMID:22539352
- Fam120b (family with sequence similarity 120, member B): Fam120b<em1Qqlg>/Fam120b<em1Qqlg> PMID:34339838
- Parp1 (poly (ADP-ribose) polymerase family, member 1): Parp1<tm1Jmdm>/Parp1<tm1Jmdm> PMID:9207086
- Aptx (aprataxin): Aptx<tm1Pmc>/Aptx<tm1Pmc> PMID:21390131
- Dkc1 (dyskeratosis congenita 1, dyskerin): Dkc1<tm1.1Pjma>/Y PMID:18626023
- Alkbh2 (alkB homolog 2, alpha-ketoglutarate-dependent dioxygenase): Alkbh2<tm1Klng>/Alkbh2<tm1Klng> PMID:16642038
- Chd2 (chromodomain helicase DNA binding protein 2): Chd2<Gt(RRBO46)Byg>/Chd2<Gt(RRBO46)Byg> PMID:19137022
- Nthl1 (nth (endonuclease III)-like 1 (E.coli)): Nthl1<tm1Tbor>/Nthl1<tm1Tbor> PMID:12167705; Nthl1<tm1Yas>/Nthl1<tm1Yas> PMID:12093749
- Ercc4 (excision repair cross-complementing rodent repair deficiency, complementation group 4): Ercc4<tm1Fwa>/Ercc4<tm1Fwa> PMID:14729965
- Tdp1 (tyrosyl-DNA phosphodiesterase 1): Tdp1<Gt(XD105)Byg>/Tdp1<Gt(XD105)Byg> PMID:21390131
- Ercc2 (excision repair cross-complementing rodent repair deficiency, complementation group 2): Ercc2<tm3Jhjh>/Ercc2<tm3Jhjh> PMID:16904611
- Arhgap1 (Rho GTPase activating protein 1): Arhgap1<tm1Yizh>/Arhgap1<tm1Yizh> PMID:17227869
- Fan1 (FANCD2/FANCI-associated nuclease 1): Fan1<tm1.1Jrou>/Fan1<tm1.1Jrou> PMID:26980188
- Hormad1 (HORMA domain containing 1): Hormad1<tm1Kura>/Hormad1<tm1Kura> PMID:22530760

Further genes annotated to more specific terms (72):
Tdrkh, Helb, Xrcc5, Brca1, Prr19, Fancb, Spata22, Atmin, Poll, Msh3, Mcm8, 1700028K03Rik, Mad2l2, Sod2, Brme1, Msh2, Ung, Meiob, Baz1b, Zcwpw1, Tdg, H3f4, Morc2b, Hat1, Il33,
Ggn, Mybl1, Polb, Hnrnpr, Scai, E2f1, Stip1, Cpap, Spast, Terb2, Syce1, Pml, Mcmdc2, Meioc, Tmprss12, Rad21l, Rec8, Ip6k2, Abraxas1, Stag3, Spo11, Zc3hc1, Setx, M1ap, Lmna,
Tex15, Tet1, Kash5, Zfp541, Prdm9, Exo1, Pold3, Figla, Lhx8, Cep290, Ndrg3, Brip1, Rec114, Gadd45a, Ankrd31, Ube2b, Spdya, Mdc1, Cep63, Xpa, Gt(ROSA)26Sor, Smug1
